Organism: Homo sapiens
Source: Probes & Drugs

Targets (28):
- VEGFC (vascular endothelial growth factor C): inhibitor
- HCK (HCK proto-oncogene, Src family tyrosine kinase): inhibitor; drug target
- FGR (FGR proto-oncogene, Src family tyrosine kinase): inhibitor; drug target
- EPHA2 (EPH receptor A2): biochemical pActivity 5.92
- FRK (fyn related Src family tyrosine kinase): inhibitor; drug target
- ABL2 (ABL proto-oncogene 2, non-receptor tyrosine kinase): biochemical pActivity 5.99
- VEGFB (vascular endothelial growth factor B): inhibitor
- LYN (LYN proto-oncogene, Src family tyrosine kinase): inhibitor; drug target
- BCR (BCR activator of RhoGEF and GTPase): biochemical pActivity 7.19
- EPHA4 (EPH receptor A4): biochemical pActivity 5.71
- GAK (cyclin G associated kinase): biochemical pActivity 6.08
- RET (ret proto-oncogene): biochemical pActivity 5.99
- SRMS (src-related kinase lacking C-terminal regulatory tyrosine and N-terminal myristylation sites): inhibitor; drug target
- PDGFRB (platelet derived growth factor receptor beta): biochemical pActivity 6.96
- RIPK2 (receptor interacting serine/threonine kinase 2): biochemical pActivity 6.72
- DDR1 (discoidin domain receptor tyrosine kinase 1): biochemical pActivity 5.76
- EPHB4 (EPH receptor B4): biochemical pActivity 6.15
- VEGFD (vascular endothelial growth factor D): inhibitor
- ABL1 (ABL proto-oncogene 1, non-receptor tyrosine kinase): biochemical pActivity 4.97
- ACVR2B (activin A receptor type 2B): biochemical pActivity 6.38
- TGFBR2 (transforming growth factor beta receptor 2): biochemical pActivity 6.15
- BLK (BLK proto-oncogene, Src family tyrosine kinase): inhibitor; drug target
- EPHB2 (EPH receptor B2): biochemical pActivity 5.89
- FYN (FYN proto-oncogene, Src family tyrosine kinase): inhibitor; drug target
- VEGFA (vascular endothelial growth factor A): inhibitor
- YES1 (YES proto-oncogene 1, Src family tyrosine kinase): biochemical pActivity 5.35
- SRC (SRC proto-oncogene, non-receptor tyrosine kinase): inhibitor; drug target
- LCK (LCK proto-oncogene, Src family tyrosine kinase): biochemical pActivity 5.83

Compound: TG-100801
